Organism: Mus musculus
Source: miEAA, miRPathDB GO Biological process mature

microRNAs (6):
mmu-miR-125b-2-3p mmu-miR-148a-3p mmu-miR-148b-3p mmu-miR-152-3p mmu-miR-1960 mmu-miR-201-5p

microRNA set: positive regulation of BMP signaling pathway
